actin-myosin filament sliding
Danio rerio, Gene Ontology annotations

The sliding movement of actin thin filaments and myosin thick filaments past each other.

Identifier: GO:0033275
Parent terms: is a actin-mediated cell contraction
Child terms with annotated genes: muscle filament sliding (2)
Aspect: biological process
Evidence codes: IMP mutant phenotype; ISS sequence or structural similarity

Genes annotated directly (2):
- mylpfa (myosin light chain, phosphorylatable, fast skeletal muscle a): involved in, IMP PMID:32707087
- mylpfb (myosin light chain, phosphorylatable, fast skeletal muscle b): involved in, ISS

Further genes annotated to more specific terms (2):
- myh7 (myosin heavy chain 7)
- myh7l (myosin heavy chain 7-like)
